Resistance to thyroid stimulating hormone
Homo sapiens, Enrichr library Rare Diseases GeneRIF ARCHS4 Predictions

Set type: genes associated with a disease
Resource: https://www.ncbi.nlm.nih.gov/gene/about-generif

Genes (200):
A1BG, A1CF, A2M, ABCC2, ABCC6, ABCG5, ABCG8, ACACB, ACOT12, ACOX2, ACSM2A, ACSM2B, ACSM5, ACSS3, ADH1A, ADH1B, ADH4, ADH6, AFM, AGFG2, AGT, AGXT, AKR1C4, ALB, ALDH1L1,
ALDH2, ALDH4A1, AMBP, ANG, ANGPTL3, ANGPTL8, AOX1, APCS, APOA2, APOA5, APOB, APOC1, APOC2, APOC3, APOC4-APOC2, APOF, APOH, APOM, AQP7, ARG1, ASGR1, ASGR2, ATRN, BAAT, BHMT2,
BOK, C2, C2orf72, C3, C3P1, C4A, C4B, C4BPA, C4B_2, C5, C6, C8A, C8B, C9, CES1, CFB, CFH, CFHR2, CFHR5, CFI, CHRD, COL27A1, CP, CPB2, CPN1,
CRYAA, CYP2C8, CYP2C9, CYP2D6, CYP2E1, CYP4A11, CYP8B1, DPYS, ECHDC2, EHHADH, ENTPD5, EPHX1, F10, F11, F12, F13B, F2, F5, F7, F9, FGA, FGB, FGG, FGL1, FMO3,
FMO5, FTCD, FZD4, G6PC1, GCKR, GHR, GJB1, GLYAT, GPAM, GPD1, GYS2, H6PD, HAO1, HAO2, HGD, HGFAC, HLF, HNF4A, HP, HPD, HPN, HPR, HPX, HRG, HSD17B6,
HYAL1, IGFBP1, INHBC, ITIH1, ITIH2, ITIH3, ITIH4, KLB, KNG1, LDHD, MAOB, MASP2, MAT1A, MBL2, MLXIPL, MST1, MST1P2, MTND4P20, ORM1, ORM2, OTC, PAH, PC, PCSK6, PIPOX,
PLG, PLGLB2, PON1, POR, PROC, PRODH2, PROS1, RBP4, RETSAT, RGN, RP11-903H12.5, RP4-608O15.3, RP5-966M1.6, SAA4, SARDH, SEC16B, SEMA4G, SERPINA1, SERPINA10, SERPINA11, SERPINA4, SERPINA5, SERPINA7, SERPINC1, SERPIND1,
SERPINF1, SERPINF2, SIK2, SLC13A5, SLC22A1, SLC22A7, SLC25A47, SLC2A2, SLC38A3, SLCO1B1, SMLR1, SNTB1, STBD1, SULT2A1, TF, TM4SF5, TMEM37, TMPRSS6, TMT1A, UGT1A4, UGT2B10, UGT2B4, UGT2B7, UROC1, VTN
